Organism: Mus musculus
Source: miEAA, miRWalk GO mature

microRNAs (25):
- mmu-miR-34a-5p
- mmu-miR-297a-5p
- mmu-miR-449a-5p
- mmu-miR-17-5p
- mmu-miR-7b-5p
- mmu-miR-181a-5p
- mmu-mir-100
- mmu-miR-758-3p
- mmu-miR-7578
- mmu-miR-34b-5p
- mmu-miR-324-3p
- mmu-miR-340-5p
- mmu-miR-199a-5p
- mmu-miR-19b-3p
- mmu-miR-301b-3p
- mmu-miR-9-5p
- mmu-miR-425-5p
- mmu-miR-93-5p
- mmu-miR-195a-5p
- mmu-mir-29a
- mmu-miR-30e-5p
- mmu-miR-26a-5p
- mmu-miR-24-3p
- mmu-miR-15a-5p
- mmu-miR-145a-5p

microRNA set: GO0032868 response to insulin stimulus
